Gene set: BHY
Species: Homo sapiens
Database: Harmonizome dataset CCLE Cell Line Gene CNV Profiles
Description: Oral squamous cell carcinoma cell line. (BRENDA Tissue and Enzyme Source Ontology, BTO_0004588)
Set type: cell line
Association: gene-cell line associations by copy number variation of gene across cell lines
Measurement: copy number variation by microarray

High copy number (560):
KIAA0825, MIR2682, MIR137, CENPC, NBPF4, LOC729987, SMAP1, MIR137HG, GABRG3, PTBP2, RWDD3, FLJ31662, TLCD4, DPYD-AS1, ALG14, TLCD4-RWDD3, GBP5, LRRC8C-DT, GBP1P1, LRRC8B, LRRC8C, GEMIN8P4, GBP6, LRRC8D, LINC01364,
GBP7, GBP2, PMCHL1, DACH1, CDH12, GBP1, PKN2, KYAT3, RBMXL1, GTF2B, GLMN, RPAP2, BTBD8, C1orf146, GFI1, USP44, METAP2, S1PR1, LOC100129620, SNX7, MIR5698, PALMD, PLPPR4, KSR2, DNAJA1P5,
FRRS1, DBT, PLPPR5, AGL, TRMT13, LRRC39, SLC35A3, OLFM3, SASS6, SLC71A1, EPHX4, BRDT, F3, CNN3, LOC729970, HSP90B3P, HFM1, CDC7, GBP4, ZNF326, ZNF644, BARHL2, SLC44A3, COL11A1, RNPC3,
ENTPD6, PYGB, TGFBR3, LOC100129138, MLLT10P1, FRG1BP, DPYD, BCAR3, MIR760, CCDC18, TMED5, MTF2, DIPK1A, RPL5, SNORA66, EVI5, DR1, SNORD21, NUDT4B, LOC100131564, FNBP1L, LOC100129046, ABCD3, NCOR1P1, RTCA,
MIR553, SLC30A7, DPH5, GPR88, CDC14A, VCAM1, EXTL2, LINC01349, GCLM, ARHGAP29, ABCA4, PLEKHM1, OXGR1, ABHD12, LINC00359, VSX1, CST7, LOC284798, ACSS1, APMAP, NANP, MAPRE1, FAM182B, ZNF337, MIR663A,
MIR663AHG, DNTTIP2, CTNNA3, ACTG1P4, AMY2B, NTS, NINL, BPIFA2, BPIFB2, BPIFB6, BPIFB3, BPIFB4, RNF121, IL18BP, NUMA1, ATP2B1-AS1, RASSF9, KITLG, RLIG1, CEP290, TMTC3, ZC3H11D, VAV3-AS1, CLLU1-AS1, CLLU1,
BTG1, PLEKHG7, DNMT3B, ALX1, VEZT, MIR3685, MIR331, FGD6, NTN4, KRTAP5-9, KRTAP5-8, KRTAP5-10, KRTAP5-7, BPIFA3, BPIFA1, BPIFA4P, TSPAN19, LRRIQ1, SLC25A24, BPIFB1, USP35, GAB2, GALNT4, POC1B-GALNT4, ATP2B1,
SLC6A15, LOC646719, SLC1A3, MROH2B, PTGER4, TTC33, LOC100506548, SNORD72, RPL37, PRKAA1, CARD6, GDNF, RIMOC1, FBXO4, NUP155, CPLANE1, NIPBL, TARS1, LOC340113, SLC45A2, RXFP3, DAB2, C9, ADAMTS12, AMACR,
C1QTNF3, TTC23L, RAD1, BRIX1, DNAJC21, AGXT2, FYB1, RICTOR, LINC01619, NADSYN1, COMMD7, LOC149950, C20orf203, POFUT1, TSPYL3, PLAGL2, EEA1, PRMT6, PRDM9, KIF3B, LOC340107, KRTAP5-11, SUN5, KCTD21, KCTD14,
NDUFC2-KCTD14, NDUFC2, ALG8, CLNS1A, THRSP, AAMDC, AQP11, INTS4, RSF1, GINS1, LOC100133315, DCN, WDR70, CDH9, LSP1P3, HMGCS1, CCL28, SELENOP, LOC153684, LOC648987, NIM1K, LOC100132356, ANXA2R, ZBTB35, SPEF2,
IL7R, PLCXD3, OXCT1, DHCR7, NADK2, LMBRD2, SKP2, MIR580, C7, CAPSL, UGT3A2, UGT3A1, PURPL, MIR5700, CEP83-DT, SOCS2-AS1, SOCS2, MKRN9P, LOC728084, SUB1, NPR3, PRLR, RAI14, EGFLAM-AS4, EGFLAM,
OSMR, UBE2N, MRPL42, MIR3650, ASXL1, HCK, TM9SF4, NOL4L, CCM2L, CEP83, PLXNC1, FLJ42102, LUM, KERA, C1QTNF3-AMACR, PDRG1, CCDC152, GHR, TMEM267, PAIP1, C5orf34, RANBP3L, CRADD, NNT, TMCC3,
ZFR, DROSHA, MIR4279, C5orf22, MTMR12, CDH6, NTNG1, DUSP6, CCER1, LINC00615, DEFB115, DEFB116, XKR7, C6, POC1B, TTLL9, DUSP15, FOXS1, MYLK2, TPX2, LIFR, EPYC, VAV3, DEFB122, DEFB121,
DEFB123, DEFB124, REM1, LINC00028, DEFB118, DEFB119, BCL2L1, GGT3P, MCTS2, HM13-AS1, MIR548O2, HM13, LOC643339, ID1, MIR3193, EMSY, COX4I2, MGAT4C, CDH10, LRRC32, WNT11, THAP12, PDZD2, LOC100134868, CEL,
GOLPH3, FAM182A, TSKU, GUCY2EP, UVRAG, NUDT4, EPHA5-AS1, OMP, B3GNT6, CAPN5, GDPD4, MYO7A, EPHA5, TRG-AS1, ACER3, MIR3664, KIF21A, SLC2A13, LRRK2, PAK1, REDIC1, ABCD2, OR52N1, MIR663B, ANKRD30BL,
MIR548AE2, PDZRN4, TECRL, MIR4486, NAV2-AS4, E2F8, CSRP3, NAV2-AS5, ZDHHC13, MRGPRX2, LOC100129216, AQP7P1, SHANK2-AS1, LOC100126784, MIR4694, PTPN5, DEFB108B, PTGER4P2-CDK2AP2P2, FAM27B, DBX1, FAM86C1P, TMEM86A, LOC642236, SPTY2D1, MISFA,
UEVLD, LDHAL6A, TSG101, IGSF22, TPH1, ADGRL3, ALG10B, LDHC, NAT8, KCNC1, HPS5, MRGPRX3, SAA3P, ANKRD20A1, MYOD1, SAA1, OR52N5, SAA2, LOC494141, SAA2-SAA4, SAA4, MRGPRX4, SERGEF, SAAL1, FAM27C,
SLC6A5, CNTN1, SNORA23, ABCC8, KCNJ11, HTATIP2, GTF2H1, NCR3LG1, OR7E14P, USH1C, IPO7, LDHA, DEFB132, DEFB129, ZNF143, LOC644656, TRIB3, SOX12, ZCCHC3, SIRPD, NUCB2, PIK3C2A, RPS13, C20orf202, ADM,
TMEM74B, PRMT3, LYVE1, TCF15, CSNK2A1, ZNF92, SLC52A3, SRXN1, DEFB128, FANCF, TBC1D20, MIR4485, MTRNR2L8, RNF141, LOC100132352, TNNT3, DEFB126, NRSN2, FKBP1A, SDCBP2-AS1, FKBP1A-SDCBP2, SDCBP2, SNPH, DEFB127, NSFL1C,
WEE1, SIRPB2, RBCK1, C11orf58, SLC17A6, PSMF1, ANO5, AMPD3, IRAG1-AS1, FAM110A, ANGPT4, MRPL23, MRPL23-AS1, MIR675, H19, CCDC179, SHANK2, TNNI2, SYT8, SVIP, GAS2, KCNQ1DN, KCNQ1OT1, RAD21L1, PLEKHA7,
CTSD, IFITM10, BET1L, CIMAP1A, KCNQ1, CTR9, EIF4G2, SNORD97, IRAG1, ARHGAP22, SCRT2, CD81, TSSC4, TRPM5, MIR4298, C20orf96, FAM99A, CDKN1C, LSP1, ZBED5, ZBED5-AS1, DUSP8, KRTAP5-4, KRTAP5-2, KRTAP5-1,
KRTAP5-AS1, NAV2, CSNK2A3, SNORA54, CARS1, NAP1L4, PHLDA2, MRGPRG-AS1, MRGPRE, MRGPRG, LOC440028, OSBPL5, ASCL2, C11orf21, TSPAN32, NLRP6, PGGHG, IFITM5, SLC67A1-AS, SLC67A1, FAM99B, RPL13AP5, RIC8A, TMEM273, FAM170B,
FAM170B-AS1, MIR4294, VSTM4, KRTAP5-5, SIGIRR, PKP3, CPNE8, RSPO4, KRTAP5-6, ANO9

Low copy number (511):
APOO GSTA2 RELCH LRRN1 UCK2 ONECUT2 CELF4 RPRM DOK6 PTPN13 NCKAP5 PRKCG GATAD2A LOC400558 SLC22A31 CDH15 SPATA2L SPATA33 ZNF276 VPS9D1 VPS9D1-AS1 CHMP1A CDK10 DPEP1 MAPK10
RCAN1 CEP85L TFEC FLJ30679 MTHFSD FOXC2 MIR1910 CLMB GINS2 ACSF3 FOXF1 LOC146513 LINC00917 KLHL36 CTAGE1 NEBL GSE1 MVD IL17C CYBA MIR5189 ZFPM1 SNAI3 LINC00304 SNORD68
FANCA FER NFASC FOXL1 MIR5093 MAP1LC3B FENDRR WFDC1 PABPN1L TRAPPC2L ANK1 PARD3 ZNF469 HSDL1 DNAAF1 ZNF778 SPG7 CDT1 APRT PPARGC1A LOC727710 LINC00311 EMC8 CIBAR2 C16orf95
ZDHHC7 MEAK7 COTL1 MC1R TUBB3 CENPBD1P TCF25 SPIRE2 DEF8 SNAI3-AS1 ZC3H18 CA5A KCNG4 CPNE7 JPH3 CTSO ADAMTS16 KCNQ5 DIAPH2 LOC400548 NTSR1 MIR4741 MBTPS1 RBBP8 PRDM7
LOC100287036 AFG3L1P BLOC1S5-TXNDC5 RNF166 SLC7A5 TMEM41B CRISPLD2 TOR4A GRIK1-AS2 ZCCHC14 KIAA0513 URAHP GAS8-AS1 DRC4 KLHDC4 GALNS COX4I1 USP10 CABYR CAPN13 USH2A GRIK1 TTC39C CBFA2T3 RMC1
NPC1 GBP3 DBNDD1 ANKRD29 MYO1E MIR320C2 RPH3AL RIOK3 HRH4 IMPACT OSBPL1A RPL13 SS18 PSMA8 CABLES1 LAMA3 LINC00598 ADAM28 TAF1C LILRA3 AQP4 PCAT18 BCL2L15 AP4B1-AS1 PTPN22
PHTF1 BANP PRKCE DCLRE1B RSBN1 AP4B1 HIPK1 TAF4B ATP2C2 PCSK6 PTPRD AQP4-AS1 PAX5 SPRNP1 MAGI3 LOC729950 SYCE1 OLFML3 SLC35D4 B4GALT6 SYT6 TMPRSS11E MIR4722 EPSTI1 KCTD1
MIR302F DSC2 DSC1 TTR CCDC68 RAB27B SLC25A52 NRAS CSDE1 SIKE1 DSC3 LOC100652770 GLT1D1 TRAPPC8 OR2T5 RNF125 RNF138 BCAS2 SYCP1 DENND2C TRIM33 AMPD1 DSG1 DSG2 MIR4318
CTU2 MEP1B ZNF521 MYO9A DSG4 KC6 DSG3 CRTC2 JTB CREB3L4 SLC39A1 RAB13 RPS27 PIK3C3 LTAP1 CHST9 CDH2 MIR190B CFAP141 WBP11P1 S100A5 S100A6 CHTOP S100A1 S100A13
S100A14 S100A16 ILF2 NPR1 S100A3 S100A4 S100A2 SYT4 MIR5583-1 MIR5583-2 CD1C CD1A CSMD1 CGN MIR554 ADAD2 PI4KB ZNF687 LOC646268 RFX5 DENND4B MIR4529 SLC27A3 GATAD2B PIEZO1
HAX1 TPM3 CYCSP52 ETV3 ETV3L SH2D2A BOD1L2 INSRR ST8SIA3 PSTPIP2 IL6R MRPL24 ISG20L2 METTL25B CRABP2 SEMA6C TIPE2 TNFAIP8L2-SCNM1 HDGF PRCC VPS72 SPRR2F SPRR2G SPRR2C ZNF271P
ZNF24 ZNF396 LYSMD1 SCNM1 TMOD4 S100A7 S100A7P3 SLC14A1 PSMD4 PIP5K1A LELP1 PRR9 S100A7A S100A8 MIR3975 FCRL4 MIR187 C18ORF21 S100A12 TXNL1 INO80C OR10K2 LORICRIN PGLYRP3 PGLYRP4
CD1B KLHL14 H3C13 SELENBP1 POGZ LOC100505474 SPRR3 SPRR1A SPRR4 UBAP2L AQP10 ATP8B2 LCE6A SMCP IVL NUP210L LCE1B LCE1A MIR4319 BOLA1 H2AC20 SV2A H2AC21 H2BC21 FCRL2
CD5L FCRL1 FCRL3 MIR765 LRRC71 ARHGEF11 EPG5 OTUD7B MTMR11 SF3B4 NES BCAN S100A10 TCHHL1 RPTN S100A11 PRPF3 SPRR1B SPRR2D SPRR2E SPRR2B SPRR2A FBXO31 FCRL5 SIGLEC15
GALNT1 SNAPIN MAPRE2 PLEKHO1 SLC39A6 ELP2 OR6K6 OR6N1 ECM1 MIR4257 MCL1 ADAMTSL4 FALEC OR6K2 CIART TARS2 FCGR1A OR6N2 OR10T2 OR10R2 OR10K1 OR10Z1 OR10X1 OR6P1 HAUS1
CD1E MCTP1 LINGO4 SMYD3 CD1D C1orf54 RIIAD1 OAZ3 CELF3 CTSS ENSA LINC-ROR GOLPH3L CTSK LOC100132111 THEM5 C2CD4D THEM4 MIR9-1HG MIR9-1 DTNA CA14 APH1A ANP32E BGLAP
NAXE GPATCH4 TTC24 IRF8 ANXA9 ATP5F1A BNIPL CDC42SE1 C1orf56 MLLT11 MINDY1 NTRK1 PEAR1 ARK2N GABPB2 HAPLN2 TCHH FLG TUFT1 RPRD2 HDHD2 OR6K3 RHBG MNDA TSACC
PAQR6 SMG5 VHLL GLMP TMEM79 MRPL9 CERS2 PSMB4 NOL4 HORMAD1 PMF1 PMF1-BGLAP TPGS2 MEF2D CHRNB2 ZNF397 ZSCAN30 HRNR CRNN FLG2 ELOA3DP ELOA3P ELOA2 ELOA3BP RGS4
MIR4743 IQGAP3 VPS45 STMND1 RGS5 SPTA1 CCT3 TDRKH SETDB1 H2BC20P ASXL3 KRTCAP2 THBS3 MIR92B MUC1 MTX1 TRIM46 GRID1 SHE UBE2Q1 RPL17 MIR1539 SNORD58B SNORD58C SNORD58A
C18orf32 RPL17-C18orf32 TDRD10 PRUNE1 IER3IP1 CCDC190 PMVK MIR4258 CKS1B PYGO2 PBXIP1 SHC1 CRCT1 LCE5A NUF2 MRPS21 EFNA4 EFNA3 ZBTB7B LOC100505666 DCST1 ADAM15 HSD17B7 MIR556 SDHC
MPZ CFAP126 DCST2 SPATA46 C1orf226 ZBTB7C UHMK1 ARK2C DUSP12 FCRLB MIR4654
